Organism: Drosophila melanogaster
Source: FlyEnrichr library GO Biological Process GeneRIF Predicted zscore
Set type: genes predicted for the term from their co-expression with genes already linked to it

Genes (41):
Ace Actbeta AGO1 aPKC Atg17 chn Cow Csp CtBP Dlip3 Eph Ephrin ewg exd Fbxl4 futsch Ggamma1 Lar lov Lrrk MED24 Nrx-1 nSyb Pc repo
RhoGAPp190 Septin5 Shal Sik2 sn SoxN Sxl Syn Tace TBPH Tnks Toll-6 tup unc-104 Utx wnd

Gene list: somatic muscle development (GO:0007525)
